# adult fruitless pIP-c neuron

Organism: Drosophila melanogaster
Source: Alliance of Genome Resources curated wild-type expression

Adult fruitless neuron with its soma in the posterior inferior protocerebrum (Cachero et al., 2010). It develops from neuroblast BLP2 (VLPp1) (Ito et al., 2013; Yu et al., 2013). These neurons show no gross sexual dimorphism (Cachero et al., 2010).

Genes expressed here (1):
- fru (fruitless): (adult stage, in situ reporter) PMID:20832311

Identifier: FBbt:00110483
Synonyms: fru-pIP-c; pIP-c neuron
Parent terms: is a fruitless expressing neuron; is a adult VLPp1 lineage neuron
